Organism: Homo sapiens
Source: miEAA, miRTarBase mature

microRNAs (10):
hsa-miR-186-5p, hsa-miR-519d-3p, hsa-miR-93-5p, hsa-miR-744-5p, hsa-miR-4709-5p, hsa-miR-17-5p, hsa-miR-20a-5p, hsa-miR-20b-5p, hsa-miR-106b-5p, hsa-miR-3668

microRNA set: PTGES3
